# pricking of skin

Organism: Homo sapiens
Source: Enrichr library DisGeNET
Set type: genes associated with a disease
Resource: https://www.disgenet.org

Genes (35):
- SLCO6A1 (solute carrier organic anion transporter family member 6A1)
- CDK20 (cyclin dependent kinase 20)
- FLG (filaggrin)
- FEV (FEV transcription factor, ETS family member)
- TRAC (T cell receptor alpha constant)
- TRBV20OR9-2 (T cell receptor beta variable 20/OR9-2 (non-functional))
- NOS3 (nitric oxide synthase 3)
- GATA3 (GATA binding protein 3)
- ISG20 (interferon stimulated exonuclease gene 20)
- IL22 (interleukin 22)
- HLA-DPB1 (major histocompatibility complex, class II, DP beta 1)
- HLA-DRB1 (major histocompatibility complex, class II, DR beta 1)
- RBM45 (RNA binding motif protein 45)
- CDKL1 (cyclin dependent kinase like 1)
- IL1A (interleukin 1 alpha)
- PLF (Pulmonary function)
- NUP43 (nucleoporin 43)
- RNASE3 (ribonuclease A family member 3)
- TRA (T cell receptor alpha locus)
- GSTK1 (glutathione S-transferase kappa 1)
- SERPINE1 (serpin family E member 1)
- NRL (neural retina leucine zipper)
- TRAJ60 (T cell receptor alpha joining 60 (pseudogene))
- IL17D (interleukin 17D)
- CD14 (CD14 molecule)
- IL18 (interleukin 18)
- EMSY (EMSY transcriptional repressor, BRCA2 interacting)
- IGHG2 (immunoglobulin heavy constant gamma 2 (G2m marker))
- SPINK5 (serine peptidase inhibitor Kazal type 5)
- LINC01193 (long independently transcribed non-coding RNA 1193)
- IL17A (interleukin 17A)
- PSMC6 (proteasome 26S subunit, ATPase 6)
- ADA (adenosine deaminase)
- AGXT (alanine--glyoxylate aminotransferase)
- IL2RA (interleukin 2 receptor subunit alpha)
